GO term: endomembrane system
Species: Xenopus tropicalis
Database: Gene Ontology annotations
Description: A collection of membranous structures involved in transport within the cell. The main components of the endomembrane system are endoplasmic reticulum, Golgi bodies, vesicles, cell membrane and nuclear envelope. Members of the endomembrane system pass materials through each other or though the use of vesicles.
Identifier: GO:0012505
Parent terms: is a cellular anatomical structure
Child terms with annotated genes: nuclear envelope (162); endosome (527); endoplasmic reticulum (1077); Golgi apparatus (866); clathrin-coated pit (41); transport vesicle (197); secretory granule (96); retromer complex (9); nuclear outer membrane-endoplasmic reticulum membrane network (754); omegasome (1)
Aspect: cellular component
Further genes annotated only to more specific terms: 2255
Evidence codes: IBA biological aspect of ancestor; IEA electronic annotation; ISS sequence or structural similarity

Genes annotated directly (1):
- ccdc25 (coiled-coil domain containing 25): located in, ISS; IEA

Genes annotated directly: located in, IEA (286):
tmem106c, bet1.2, gdpd5, adam23, b3gat2, cdc42ep1, gask1b, vac14, asph, LOC613053, ap1g2, pcsk7, syt11, rab27b, aplp2, gask1a, LOC116406742, jak1, rab11a, cln3, steap3, glce, minar2, rab11b, npc1l1,
rp2, lman2l, nos1, m6pr, ndfip1, man1c1, tlr9, atp6ap1, vamp7, tmem43, rab33b, ptges2, zfyve27, LOC100492908, ica1, LOC100491830, tor1b, lsr, sppl3, snta1, dnm1, ctsf, mppe1, vti1a, atp8a2,
vps39, gkn1, pitpnm3, sez6l2, lman2, vamp8, gnptg, clgn, cdc42ep5, LOC101733045, zdhhc12, hs3st2, amph, pitpnm2, cdc42ep2, rab33a, creg1, cyp1d1, LOC100491133, rab25, atp8b4, aig1, hs3st6, tap1, gcc1,
igf2r, sphk2, mbtps2, rnft1, sri, ap2b1, cdk5r1, txndc5, snap47, minar1, bc014685, dram1, atp8a1, sppl2a, mtmr2, gca, hepacam2, pacsin3, rab38, app, nherf1, tor4a, rab27a, clic4, sytl1,
adtrp, lmtk3, pld1, bin2, marchf11, slc27a4, lmtk2, rab11b.2, LOC108648138, LOC100491469, LOC100495442, tor3a, b3gat1l, sft2d3, pcsk6, abcg1, ap1g1, plekhf2, XB5896658, cplx3, adam22, fig4, atp6ap1l, snx10, plekhm2,
atp2c2, cdc42ep3, slc22a6, mtmr1, sec22b, sft2d2, hepacam2l, abcg4, LOC116412348, clvs2, cnmd, rnf185, LOC101733915, bcl2l10, calr, dnm2, laptm4a, LOC116411111, clint1, rab4b, golt1b, spns2, vti1b, slc2a10, LOC779885,
jmy, slc7a3, mmd, syt4, jak2, fndc3b, npc1, rab32, rap2b, atp6ap1.2, abcb9, lbr, pard3b, aatk, tm6sf2, ptprr, tmem63b, snx11, tbc1d24, rap2c, XB5873314, tmem150c, vps45, dysf, abca3,
kcnq1, tmem135, tlr8, pgap3, man1a1, sec31a, ap4b1, rraga, hs3st3a1, slc22a4, sntb1, rhebl1, atp6v1g2, XB994119, tbc1d24.2, cep68, ncstn, cpn1, slc26a9, nucb2, cept1, ptpn1, vamp1, vldlr, slc50a1,
tor1aip1, rhbdf2, rap2a, LOC108644800, LOC108644798, osbpl8, syt7, tmprss2.4, XB5822256, rab29, LOC116406716, laptm4b, ap4e1, slc22a8, jak3, laptm5, tor1a, chpt1, LOC100489390, rnd3, cdc42ep4, dnm1l, tyk2, rnf5, tor1aip2,
ubiad1, myrf, nucb1, pcsk4, tm7sf2, prkcg, entpd4, sphk1, creg2, mmgt1, b3glct, adam11, pi4kb, ap1b1, mfsd8, atp9a, trarg1, canx, hs3st3b1, picalm, nherf2, LOC100493091, hepacam, mtmr7, ccnd2,
aqp2l, veph1, vamp2, chmp7, lman1, tor2a, lrp1b, map1lc3c, tlr7, arhgap32, LOC100495962, atp2c1, rhbdf1, cpe, vamp3, dmxl1, mark2, sft2d1, si, ptpn2, rufy3, atp9b, cacfd1, slc35b4, cdk5r2,
rasl10b, LOC100498128, dmxl2, man1a2, ap4s1, tap2, st14, slc37a4, rab44, pjvk, srd5a3

Genes annotated directly: located in, IEA | is active in, IBA (5):
XB5937757 stx12 stx7 nrbp1 stx4

Genes annotated directly: is active in, IBA (49):
rnf145, agpat5, lrpap1, syvn1, rab20, wls, poglut3, tmem230, pgrmc2, stx3, tmcc2, clptm1l, slc2a4, vma12, clptm1, tmcc3, mospd2, tmx4, pgrmc1, poglut2, fkbp8, stx1a, tmcc1, nrbp2, stx2,
lclat1, LOC100127794, chid1, tsnare1, bpnt2, LOC100492768, stx1b, poglut1, nenf, stx16, tmx1, stx5, cyb5d2, cdk5rap3, dnajc1, pld3, lpgat1, znf385b, rnf145l, ssr4, agpat3, agpat4, alg2, rnf139
